Organism: Homo sapiens
Source: ChEA3, GTEx co-expression library
Content: the 300 genes whose expression follows the factor's most closely across GTEx samples

Co-expressed genes (300):
SSH2, C2orf68, NFATC3, RAF1, ZNF438, TADA2B, SH2B2, IL6R, HSPBAP1, DEDD, ZNF143, TFEB, DNASE1L1, DDX59, ZNF865, SGF29, STK40, HEXIM2, MIF4GD, RNF123, UBOX5, LENG1, CDK5RAP2, TFIP11, TRIM52-AS1,
ZXDC, TMEM140, GYG1, GPATCH3, CYREN, AGO2, YY1AP1, NRDE2, LINC02035, UBE2D1, DNTTIP1, MTMR14, FLII, FHL3, MAP2K6, SNAI3, LSMEM1, ZC3H10, ARAF, NSUN5, SRRD, SP2, TMLHE, KPNA1, GMPR,
PRKCQ, SLC15A4, FAM89B, OSBPL11, CDK11B, PPIA, UBR2, METTL22, ZNF641, APBA3, CHRNA10, CTDNEP1, MAP2K7, SOS2, NFATC1, PVRIG, EEPD1, BRF2, BORCS6, CEP63, SCNM1, LSM10, NRF1, RAD23A, DUSP13B,
DYSF, SNRNP35, ASB8, RAPSN, FBXO38, CHMP6, USF3, MEMO1, CCDC97, TMEM11, PTCD1, NR2C2, LBX1, KLHL8, RNF31, ZMAT5, STAT5B, MPPE1, TWF2, NINJ2, RYR1, RARA, INTS15, HIF1AN, CRNKL1,
USP38, SH2D1B, STAC3, JSRP1, PPP3CC, DHRS7, ASB16, ZNF784, EGLN1, CACNG6, UCP3, CLTCL1, KCNJ2-AS1, AKIRIN2, ZNF407, RELT, PLEKHF1, PCIF1, KANSL2, OPTN, KLHL41, AP5B1, EXOC6, ZNF586, PYGM,
SHLD1, UBAP1, ZNF787, LIX1L-AS1, ZNF319, CCDC174, USP39, CNNM3-DT, FNIP1, PRKAR2A, SPSB3, MYOZ1, NKAP, WDTC1, GMEB1, KCMF1, ALKBH1, TMOD4, KBTBD4, EPS15L1, LONRF3, PCBP1, RASA4B, WHAMM, CAND2,
CUTC, THAP11, MAFA, ANKRD23, CKM, KDM3B, SLC9A8, ITIH6, SH3GLB1, CACNG1, DUSP28, ENO3, SMG1P5, TCEANC, TTI2, TLR9, ADSL, SLC43A2, SPPL2A, ASB12, NFYC, MED11, EMC3, AXIN1, RPUSD4,
EIF4E3, PANK4, MIIP, FAM53C, TRDN, USP19, CHRNB1, ASB2, TTN, LINC00910, USP13, TMEM233, KLHL40, ART1, RASA4, KLHL30, PPP6C, PHTF2, BANP, HJV, MRLN, LRP11, TRIM72, MYBPC1, ADRM1,
ARRDC2, H2BC4, DYM, THOC5, TYW2, TAF3, ZHX2, CLTA, NEU3, SART1, CCDC22, FEM1A, PHF20, YWHAQ, SMTNL2, SLC49A4, KCNA7, SNORA31B, UBR5-DT, GPS2, MSL2, CFLAR-AS1, TAF12-DT, RNF10, EHBP1L1,
KCNJ11, IDI2, SYPL2, PPP3CB-AS1, DNMT3A, BUD13, UFD1, TMCC3, TNNI2, SLC22A4, PIAS1, IP6K3, NPLOC4, C19orf47, ZNF672, RSBN1, TM6SF1, MYO18A, RARA-AS1, LINGO4, JPH1, PGM1, MAP3K3, OBSCN, MAVS,
KAT5, GPANK1, ALPK3, LINC01372, TOM1, XKR8, UBALD2, MAN2A2, CAPN3, RAPGEF1, PGPEP1L, MEF2D, FGD3, ANKRD39, RPS6KA3, MTMR3, CMYA5, ZNF687, PSTPIP1, ADGRE5, ZBTB44, TNNC2, KLHL21, PHF12, YBX3,
MYO1F, ZNF341, ZNF394, KLHL38, TCP11L2, MYBPC2, TMEM38A, HAPSTR1, ADSS1, AMPD3, CRTC2, RIPOR2, TNNT1, PROB1, DCAF6, RASGRP4, TPM3, SIX4, PRKAG3, PCNT, POLR3GL, RCSD1, TAF12, SCN4A, SIRPB1

Transcription factor: ZNF592 (zinc finger protein 592)
